# 15618438-Table2

Organism: Homo sapiens
Source: Harmonizome dataset GeneSigDB Published Gene Signatures
Set type: PubMedID
Association: gene-PubMedID associations by PubMedID of publication reporting gene signature
Measurement: association by data aggregation

Genes (44):
- AQP1 (aquaporin 1 (Colton blood group))
- NOX4 (NADPH oxidase 4)
- AQP4 (aquaporin 4)
- MET (MET proto-oncogene, receptor tyrosine kinase)
- GIPC1 (GIPC PDZ domain containing family member 1)
- CYP2E1 (cytochrome P450 family 2 subfamily E member 1)
- PTMS (parathymosin)
- NR4A1 (nuclear receptor subfamily 4 group A member 1)
- ACAT1 (acetyl-CoA acetyltransferase 1)
- ARL3 (ARF like GTPase 3)
- NRARP (NOTCH regulated ankyrin repeat protein)
- KITLG (KIT ligand)
- PTH1R (parathyroid hormone 1 receptor)
- FDPS (farnesyl diphosphate synthase)
- CD86 (CD86 molecule)
- ACTC1 (actin alpha cardiac muscle 1)
- NPR3 (natriuretic peptide receptor 3)
- MARCHF6 (membrane associated ring-CH-type finger 6)
- SLC30A1 (solute carrier family 30 member 1)
- CALCRL (calcitonin receptor like receptor)
- S100A9 (S100 calcium binding protein A9)
- PRKG2 (protein kinase cGMP-dependent 2)
- HMGCS1 (3-hydroxy-3-methylglutaryl-CoA synthase 1)
- CRPPA (CDP-L-ribitol pyrophosphorylase A)
- LDHB (lactate dehydrogenase B)
- MYH6 (myosin heavy chain 6)
- EGR1 (early growth response 1)
- GSTA2 (glutathione S-transferase alpha 2)
- TLE5 (TLE family member 5, transcriptional modulator)
- ATP5F1D (ATP synthase F1 subunit delta)
- ROCK2 (Rho associated coiled-coil containing protein kinase 2)
- SOCS3 (suppressor of cytokine signaling 3)
- APOB (apolipoprotein B)
- CNR1 (cannabinoid receptor 1)
- ROCK1 (Rho associated coiled-coil containing protein kinase 1)
- SNCG (synuclein gamma)
- ADGRL2 (adhesion G protein-coupled receptor L2)
- INSIG1 (insulin induced gene 1)
- ITPR1 (inositol 1,4,5-trisphosphate receptor type 1)
- ACAT2 (acetyl-CoA acetyltransferase 2)
- SORD (sorbitol dehydrogenase)
- SLC12A2 (solute carrier family 12 member 2)
- HGF (hepatocyte growth factor)
- PDE7A (phosphodiesterase 7A)

Study: PMID:15618438
Link: http://genesigdb.org/genesigdb/signaturedetail.jsp?signatureId=15618438-Table2
